Transcription factor: ZNF596 (zinc finger protein 596)
Species: Homo sapiens
Database: ChEA3 tissue library, ovary
Content: genes co-expressed with the factor in samples of this tissue

Co-expressed genes (300):
SETP6, ARL6IP1P2, HLFP1, TAAR3P, RP11-790I12.6, RP11-618I10.4, SIGLEC30P, MAPK6P2, FRG2LP, RPL32P35, RP11-38O14.5, OR2T11, GRHL3, RP11-618N24.1, IFIT6P, AC019178.2, RP11-571M6.15, FGGY, IL3, CFL1P5, UGT1A12P, RP11-151H2.3, RP11-697H10.1, AC013429.5, RPL17P17,
MTND5P2, RP11-545G3.2, RP11-680L20.1, RP11-35N6.6, CIROZ, RP11-472I20.6, FCN3, TUBB8P6, SMYD1, METTL15P1, GJB7, RP11-476C8.2, FAM90A11, AC016582.2, CTA-246H3.8, G6PC2, ACOD1, MRPL57P8, AC018463.4, COX20, CTC-359D24.3, RBM22P13, RPL7P35, TEX29, U47924.6,
CPHL1P, FAM227B, AC009967.3, PLA2G4B, CH17-53B9.2, ST13P2, RP11-10A2.1, HMGN1P14, RP11-429A20.2, RP11-404G16.2, EIF5AP4, ZNF583, KRT18P9, PRR18, RP11-488C13.1, ADAM3A, PHB1P7, BOLL, PHB1P2, C3orf22, PKD1L2, CECR2, KRT18P15, APOC4, NHP2P1,
ERICH5, RP11-346C16.1, UBE2D3P1, RP11-325E5.4, GLT1D1, CLVS1, BIVM-ERCC5, FYTTD1P1, RPL5P5, TBC1D13, AC004953.1, MTND4P16, RP11-1221G12.2, MYL6BP1, TNPO1P1, UBXN8, GPR52, SAR1AP1, NEK2P4, AC005477.1, RP5-1000K24.2, GPR37, FOXI2, IVL, MAPK6P4,
RP11-324H7.1, RP11-345P4.6, LRRC46, LRRFIP1P1, SKP1P1, LRRC63, CARD14, OR6J1, TPT1P5, SLC35D4, TUBG2, RPS4XP8, ILDR2, DUSP7, PLD5, RPSAP21, NEUROD6, GEMIN2, KLHL7, CAPN3, CTD-2104P17.1, SLCO1B7, AGGF1P1, SLC41A2, GSC,
LDHAL6A, AKAP7, MTATP8P1, BOLA2P2, DNAAF4, HSCB, DCAF8L1, AMDHD1, KRT18P36, RPL7AP34, CACNA2D4, FLJ42102, SRARP, NME2P1, C1GALT1, CEP19, MT1B, DRD1, THEM4, AC062016.3, TMEM220, ENOX1, MTND4P26, SLC17A2, ANKRD7,
MTFR2, RP11-114M5.1, FTOP1, ENOSF1, CKMT2, NAT2, RP1-164F3.8, VSIG1, LDHAP5, CTD-2623N2.3, AC073551.1, PHACTR2P1, ABCG5, GOLGA6L5P, STAT4, USP17L10, RP11-58E21.1, PA2G4P1, CTC-451P13.1, GS1-21A4.2, MS4A4E, TUBE1, CCND2P1, RPL21P122, FAM174B,
TXNDC15, HLA-DRB7, COX6B1P3, VEZF1P1, GOT2P3, CNN2P1, PCYOX1L, GLULP3, DMGDH, TMEM161B, SAA4, RP11-810P12.1, NABP1, FBP1, ITIH2, RNF223, FAM47E-STBD1, VPS26B, CSRNP3, GOT2P2, ADAMTS7P4, RP11-318A15.7, ATE1OSP, RP1-152L7.5, XXBAC-BPG116M5.17,
UROC1, GADD45G, RP11-532F6.2, ZFAT, PRPF18, DNAJC30, RP11-110J1.2, MINAR2, MTCO3P13, FRG1JP, MIXL1, AC004386.4, CRIP3, NCAPGP1, YWHAQP5, PRR34, FETUB, AKR1C4, AKAP1, ENO1P4, TRGC1, AC002069.5, FAM20A, SIRT5, ABHD14A-ACY1,
SUPT7L, EIF2S2P2, RP11-320L11.2, GOLGA8S, CMTR1, RCBTB2, DIPK2B, ATP6V0A1, ZNF2, SLC16A2, RP11-308D16.2, RP11-423H2.1, RPTN, COX6B1P4, SAXO6, PIPOX, SCML1, SLC60A2P1, GRAMD4P8, HAO2, C2orf72, HABP2, GRM8, AGXT2, ADM2,
NFX1, ZNF646, CPB2, RP5-1063M23.3, EHBP1, NEIL1, GOT2, QTRT2, HSD17B13, LRRN4CL, RP3-472M2.2, GLUD2, WNT2, OXNAD1, RASA4DP, UBE4A, LAG3, OPA3, HBD, CD48, TRBV12-4, DLGAP2, APOM, MSX1, TRMT10B,
FCRL5, RPSAP36, WI2-89927D4.1, CFL1P3, STMND1, TSC1, SPINK9, HOXB13, RPL18P10, PNPLA8, THOC3, TARS2, NKAP, TEX101, DYNLT2B, TRIM6, RP11-10O17.1, AL358113.1, SLC28A3, TTBK1, RAB6D, APOBEC2, RP11-460N20.7, RP11-315D16.2, SLC26A8
